# PMC5009348-srep32348-s4.xls-miRNA Target Down-Reg genes-Name And Identifiers

Organism: Homo sapiens
Source: Enrichr library Rummagene signatures
Set type: gene sets mined from supplementary tables of open-access papers
Resource: https://rummagene.com/

Labelled down (141):
- JPH2 (junctophilin 2)
- KAT6A (lysine acetyltransferase 6A)
- KIF1B (kinesin family member 1B)
- DDX21 (DExD-box helicase 21)
- RXRB (retinoid X receptor beta)
- ANKRD50 (ankyrin repeat domain 50)
- PLEKHF1 (pleckstrin homology and FYVE domain containing 1)
- EFCAB14 (EF-hand calcium binding domain 14)
- RBM15B (RNA binding motif protein 15B)
- IP6K1 (inositol hexakisphosphate kinase 1)
- YWHAZ (tyrosine 3-monooxygenase/tryptophan 5-monooxygenase activation protein zeta)
- UBE2O (ubiquitin conjugating enzyme E2 O)
- GALNT10 (polypeptide N-acetylgalactosaminyltransferase 10)
- PPFIA1 (PPFI scaffold protein A1)
- RAD1 (RAD1 checkpoint DNA exonuclease)
- CBX5 (chromobox 5)
- UBE3A (ubiquitin protein ligase E3A)
- SCP2 (sterol carrier protein 2)
- INTS1 (integrator complex subunit 1)
- ASB1 (ankyrin repeat and SOCS box containing 1)
- ARHGEF7 (Rho guanine nucleotide exchange factor 7)
- KCTD20 (potassium channel tetramerization domain containing 20)
- RNF121 (ring finger protein 121)
- NDE1 (nudE neurodevelopment protein 1)
- P2RY6 (pyrimidinergic receptor P2Y6)
- MST1L (macrophage stimulating 1 like (pseudogene))
- E2F2 (E2F transcription factor 2)
- CUL1 (cullin 1)
- PHF2 (PHD finger protein 2)
- MAPK1 (mitogen-activated protein kinase 1)
- MICALL1 (MICAL like 1)
- LRATD2 (LRAT domain containing 2)
- SPIDR (scaffold protein involved in DNA repair)
- PDRG1 (p53 and DNA damage regulated 1)
- MAT2B (methionine adenosyltransferase 2 non-catalytic beta subunit)
- SUN2 (Sad1 and UNC84 domain containing 2)
- LYRM2 (LYR motif containing 2)
- RGS12 (regulator of G protein signaling 12)
- UBE2I (ubiquitin conjugating enzyme E2 I)
- CAD (carbamoyl-phosphate synthetase 2, aspartate transcarbamylase, and dihydroorotase)
- SLC35E1 (solute carrier family 35 member E1)
- OAZ2 (ornithine decarboxylase antizyme 2)
- ADD1 (adducin 1)
- NPLOC4 (NPL4 homolog, ubiquitin recognition factor)
- HDGF (heparin binding growth factor)
- KIAA1671 (KIAA1671)
- NMT1 (N-myristoyltransferase 1)
- ZFYVE26 (zinc finger FYVE-type containing 26)
- SLC41A1 (solute carrier family 41 member 1)
- RABEP1 (rabaptin, RAB GTPase binding effector protein 1)
- FHL2 (four and a half LIM domains 2)
- ZHX3 (zinc fingers and homeoboxes 3)
- FBXL17 (F-box and leucine rich repeat protein 17)
- SMN1 (survival of motor neuron 1, telomeric)
- PRRC2C (proline rich coiled-coil 2C)
- USP22 (ubiquitin specific peptidase 22)
- TENT5A (terminal nucleotidyltransferase 5A)
- ELF4 (E74 like ETS transcription factor 4)
- RAB12 (RAB12, member RAS oncogene family)
- CLCF1 (cardiotrophin like cytokine factor 1)
- ZNF282 (zinc finger protein 282)
- DCAF8 (DDB1 and CUL4 associated factor 8)
- RABGAP1 (RAB GTPase activating protein 1)
- SOWAHC (sosondowah ankyrin repeat domain family member C)
- ATXN2 (ataxin 2)
- WWP2 (WW domain containing E3 ubiquitin protein ligase 2)
- MST1 (macrophage stimulating 1)
- UVRAG (UV radiation resistance associated)
- TRIM56 (tripartite motif containing 56)
- NHSL3 (NHS like 3)
- SLC7A2 (solute carrier family 7 member 2)
- GATAD2B (GATA zinc finger domain containing 2B)
- MTMR12 (myotubularin related protein 12)
- MCM2 (minichromosome maintenance complex component 2)
- NR2F2 (nuclear receptor subfamily 2 group F member 2)
- CCNF (cyclin F)
- MAP2K4 (mitogen-activated protein kinase kinase 4)
- MAMDC2 (MAM domain containing 2)
- MTMR4 (myotubularin related protein 4)
- EEF2K (eukaryotic elongation factor 2 kinase)
- ALDH5A1 (aldehyde dehydrogenase 5 family member A1)
- ABTB2 (ankyrin repeat and BTB domain containing 2)
- ARHGAP1 (Rho GTPase activating protein 1)
- MECP2 (methyl-CpG binding protein 2)
- ARHGEF18 (Rho/Rac guanine nucleotide exchange factor 18)
- ACTN4 (actinin alpha 4)
- ATG9A (autophagy related 9A)
- KMT5A (lysine methyltransferase 5A)
- IGF1R (insulin like growth factor 1 receptor)
- DAG1 (dystroglycan 1)
- ZYG11B (zyg-11 family member B, cell cycle regulator)
- MAP3K20 (mitogen-activated protein kinase kinase kinase 20)
- GTSE1 (G2 and S-phase expressed 1)
- CIPC (CLOCK interacting pacemaker)
- TRIO (trio Rho guanine nucleotide exchange factor)
- POLR3H (RNA polymerase III subunit H)
- TGM2 (transglutaminase 2)
- BRWD1 (bromodomain and WD repeat domain containing 1)
- RANBP10 (RAN binding protein 10)
- DNAAF5 (dynein axonemal assembly factor 5)
- NCAPH2 (non-SMC condensin II complex subunit H2)
- ODF2 (outer dense fiber of sperm tails 2)
- KIFC3 (kinesin family member C3)
- UHRF1 (ubiquitin like with PHD and ring finger domains 1)
- MLLT6 (MLLT6, PHD finger containing)
- NSD2 (nuclear receptor binding SET domain protein 2)
- KMT5C (lysine methyltransferase 5C)
- SH3PXD2A (SH3 and PX domains 2A)
- NUAK1 (NUAK family kinase 1)
- MAML1 (mastermind like transcriptional coactivator 1)
- SRCAP (Snf2 related CREBBP activator protein)
- ZNF618 (zinc finger protein 618)
- MRRF (mitochondrial ribosome recycling factor)
- UBAP2L (ubiquitin associated protein 2 like)
- CHST3 (carbohydrate sulfotransferase 3)
- ACAD9 (acyl-CoA dehydrogenase family member 9)
- SPRED2 (sprouty related EVH1 domain containing 2)
- KLHL21 (kelch like family member 21)
- BUB3 (BUB3 mitotic checkpoint protein)
- SUGP2 (SURP and G-patch domain containing 2)
- PLEKHA4 (pleckstrin homology domain containing A4)
- SMN2 (survival of motor neuron 2, centromeric)
- FKBP9 (FKBP prolyl isomerase 9)
- LZTR1 (leucine zipper like post translational regulator 1)
- RNASEH1 (ribonuclease H1)
- CRKL (CRK like proto-oncogene, adaptor protein)
- CDC42BPB (CDC42 binding protein kinase beta)
- VPS52 (VPS52 subunit of GARP complex)
- SLC38A1 (solute carrier family 38 member 1)
- ADARB1 (adenosine deaminase RNA specific B1)
- RHOF (ras homolog family member F, filopodia associated)
- DHX40 (DEAH-box helicase 40)
- CABLES1 (Cdk5 and Abl enzyme substrate 1)
- BTBD3 (BTB domain containing 3)
- BRPF3 (bromodomain and PHD finger containing 3)
- TMEM41A (transmembrane protein 41A)
- MBP (myelin basic protein)
- MKRN2 (makorin ring finger protein 2)
- NR2C1 (nuclear receptor subfamily 2 group C member 1)
- REEP1 (receptor accessory protein 1)
- LMAN1 (lectin, mannose binding 1)

Study: PMC5009348
